# rRNA binding

Organism: Homo sapiens
Source: Gene Ontology annotations
Aspect: molecular function
Evidence codes: IBA biological aspect of ancestor; IDA direct assay; IEA electronic annotation; IPI physical interaction; ISS sequence or structural similarity; TAS traceable author statement

Binding to a ribosomal RNA.

Genes annotated directly (17):
- ANG (angiogenin): enables, TAS PMID:2457905
- DDX21 (DExD-box helicase 21): enables, IDA PMID:25470060
- DDX28 (DEAD-box helicase 28): enables, IDA PMID:25683715
- ERAL1 (Era like 12S mitochondrial rRNA chaperone 1): enables, IDA PMID:20604745; IDA (has input RNAcentral:URS000044DFF6_9606) PMID:28512204; IBA
- ERI1 (exoribonuclease 1): enables, ISS
- FASTKD2 (FASTK mitochondrial RNA regulator 2): enables, IDA PMID:25683715
- FASTKD5 (FASTK mitochondrial RNA regulator 5): enables, IDA PMID:25683715
- GTPBP10 (GTP binding protein 10): enables, IDA (has input RNAcentral:URS000047A7F4_9606) PMID:30321378
- MRPS27 (mitochondrial ribosomal protein S27): enables, IDA PMID:22841715
- MTERF4 (mitochondrial transcription termination factor 4): enables, IDA PMID:21531335
- NGRN (neugrin, neurite outgrowth associated): enables, IDA PMID:27667664
- NOL12 (nucleolar protein 12): enables, IBA; IEA
- NPM1 (nucleophosmin 1): enables, IPI with RNAcentral:URS00025C25E0_9606, RNAcentral:URS00025D0EC0_9606 PMID:24106084; IEA
- PTCD3 (pentatricopeptide repeat domain 3): enables, IDA PMID:19427859; IEA; IBA
- RBFA (ribosome binding factor A): enables, IDA (has input RNAcentral:URS000044DFF6_9606) PMID:28512204
- RCC1L (RCC1 like): enables, IDA PMID:27667664
- SBDS (SBDS ribosome maturation factor): enables, IDA PMID:17475909

Genes annotated directly: enables, IEA (12):
A0ABB0MV19, BRIX1, IMP4, MRPL20, RPL9, PTCD1, TACO1, RPF1, RPL23A, RNASEL, IMP3, MRPS6

Genes annotated directly: enables, IEA; IBA (4):
MRPL16 RPF2 RPS9 PPAN

Genes annotated directly: enables, IBA (4):
- EMG1 (EMG1 N1-specific pseudouridine methyltransferase)
- MRPS7 (mitochondrial ribosomal protein S7)
- RPS5 (ribosomal protein S5)
- UTP25 (UTP25 small subunit processome component)

Complexes and other annotated entities (4):
- B-WICH chromatin remodelling complex: enables, IPI PMID:16603771
- METTL15-RBFA mitochondrial metabolism regulatory complex: enables, IDA PMID:38291322
- MTERF4 (mitochondrial transcription termination factor 4): enables, IDA PMID:21531335
- DNA-directed RNA polymerase I complex: enables, IDA PMID:34887565

Further genes annotated to more specific terms (27):
- BOP1 (BOP1 ribosomal biogenesis factor)
- CAVIN1 (caveolae associated protein 1)
- CIRBP (cold inducible RNA binding protein)
- DDX55 (DEAD-box helicase 55)
- EEF2 (eukaryotic translation elongation factor 2)
- GTF3A (general transcription factor IIIA)
- MAP3K20 (mitogen-activated protein kinase kinase kinase 20)
- MDM2 (MDM2 proto-oncogene)
- MRPL11 (mitochondrial ribosomal protein L11)
- MRPL18 (mitochondrial ribosomal protein L18)
- MRPS18A (mitochondrial ribosomal protein S18A)
- MRPS18C (mitochondrial ribosomal protein S18C)
- MTG2 (mitochondrial ribosome associated GTPase 2)
- NOP53 (NOP53 ribosome biogenesis factor)
- NSUN4 (NOP2/Sun RNA methyltransferase 4)
- PES1 (pescadillo ribosomal biogenesis factor 1)
- RPL11 (ribosomal protein L11)
- RPL12 (ribosomal protein L12)
- RPL23 (ribosomal protein L23)
- RPL5 (ribosomal protein L5)
- RPLP0 (ribosomal protein lateral stalk subunit P0)
- RPLP0P6 (ribosomal protein lateral stalk subunit P0 pseudogene 6)
- RPS3 (ribosomal protein S3)
- RPUSD4 (RNA pseudouridine synthase D4)
- RRS1 (regulator of ribosome synthesis 1)
- TST (thiosulfate sulfurtransferase)
- UTP23 (UTP23 small subunit processome component)

Identifier: GO:0019843
Parent terms: is a RNA binding
Child terms with annotated genes: 5S rRNA binding (10); rRNA primary transcript binding (3); large ribosomal subunit rRNA binding (12); small ribosomal subunit rRNA binding (7)
